Factor: CENPA (centromere protein A) (part 3 of 4)
Species: Homo sapiens
Database: GTRD 20.06
Method: at least one ChIP-seq meta-cluster of the factor in the promoter, -1000 to +100 bp from the transcription start site

Bound genes, continued:
ENSG00000265798 PKD1 AL035078.3 DNAJC5B ENSG00000254696 ZNF248 MEIS1 SNORD65 HSDL2 ZNF367 LINC02361 RN7SKP134 E2F1 LRRC27 MIR3180-5 ENSG00000283352 BCL2L2 ANKEF1 ITPR1-DT H3C4 ERVE-5 SP1 HMG20A PURPL ENSG00000224857
PTPRR PCSK1 BACE2 AC010997.5 POLE2 ANKRD52 CALHM3 ERCC4 SLC16A1 GPSM2 SLC35A5 SLC2A11 URI1 EZR-AS1 AC055736.1 ENSG00000234261 ACSBG1 LARP7 MIRLET7IHG NAT10 CDR2-DT OPN3 ENSG00000268858 SNORD118 ENSG00000269303
TMEM129 EMSY CDK5RAP1 JPH2 ENOSF1 AP001496.1 DDI2 ENTPD1-AS1 APH1B AGPS ENSG00000258628 CEP112 IK WWC2 FCF1 SRD5A3 ARHGAP33 C19orf25 SYCP2L NECTIN3 CKAP2-DT MAPT CNIH1 TTC39C-AS1 TBC1D5
LINC01549 C15orf61 RPS12P6 SHOC1 LY6G5C TMEM87B DDIT3 NLRX1 SMOC1 FUBP3 TMED2 PCIF1 TAF8 TCP11L2 ENSG00000239969 RBPMS-AS1 ENSG00000226025 MIR760 SH3GLB2 CCDC117 SDF4 ANO6 IMPACT CCNL1 NDUFS2
GPC5 WDR43 KMO POLR2K MPC2 MIR6737 WDCP KLHL25 TMTC1 AC090607.5 METTL16 MIR5692A1 DAB1 ENSG00000230185 MYC AC005523.1 ENSG00000229048 CSTPP1 UBE2S PPIE LOC122526780 UBE2V1 ANKRD39 SUB1 RGS16
MARK2 ENSG00000219993 TNIP2 ENSG00000231150 AC003988.1 PARP12 CHLSN ZBTB18 ENSG00000272407 RNF149 CYP3A51P CENPBD1P LOH12CR2 SUSD1 RPL6 NDUFB3 NBPF1 RNF166 HPX CPNE4 IP6K1 SLC27A1 CIDECP1 APBA1 RN7SL219P
ENSG00000283064 MRPL50 SERTAD3-AS1 HCG18 MRPL11 LINC03146 PXT1 ENSG00000259595 SPPL3 CATSPERQ WWP1 OCA2 KIF5B ENSG00000276685 SLC41A1 ABCD2 MAP3K21 IRF9 RNPEP LRIG3 C9orf40 WDPCP AC243585.2 PLXDC1 MIR1273C
NLGN1-AS1 DUSP18 BCL7C SNHG32 VN1R35P INTS4 SUV39H2 JUND RPSAP31 GPRIN2 TGFBRAP1 PDHB FAM156A PHLDA2 HDAC1 C1RL HACD1 ROGDI HM13-IT1 SH3TC2-DT HOXC4 ENSG00000253702 COPB1 HCCS CYP24A1
WDR91 LMBR1 RNU6-1191P ZNF579 ADGRA2 MIR3199-2 AL121985.1 AZI2 OLFML2B CCNT2 LINC01275 NDUFAF3 ZFR TOR4A GEMIN8 EYS TDRKH-AS1 TXN HLTF DOK4 LINC01730 DDX5 BATF2 CHRM1 SUPV3L1
PLIN3 TBK1 SMC1A AP2A1 ENSG00000266527 ENSG00000250762 PARN KRT82 CREM MOV10 NEDD4 RPS27A CD22 RAB32 ZDHHC8 CLU ENSG00000254842 LOC124905716 NIF3L1 RPGRIP1L SUPT4H1 LRRC28 ZNF474 GPKOW TMEM205
TM4SF4 MED17 COQ8B TEF HTR5A ENSG00000275198 EYA3 HSP90B1 LIPC-AS1 FGD3 SIX5 CCDC80 TDO2 ARMC2 DNAJC16 GRAMD1A SNHG11 LGR4-AS1 LOC100422053 GLP2R ZNF576 PFDN5 MOSPD2 ENSG00000151067 RNF111
STARD13-AS NDUFS1 SYNE2 KPNA4 AC091271.1 MOB1A MRM1 TMEM68 AC087521.3 ENSG00000250618 MARCHF5 NOB1 SLC7A2 EDEM1 MRGBP PDXDC2P-NPIPB14P ACAP1 ENSG00000277502 RPS6P17 MPV17L2 ING4 ENSG00000271357 COL21A1 SNAP91 AC084018.1
DDX39B-AS1 CDNF AC113145.1 AC116667.1 MIR4259 UPK3B STX1A RWDD3-DT SRI NSFL1C KRT86 UBAC2-AS1 RNU6-312P PTRH1 H3-3A IPO4 OTX1 RNF5 MYCBP2 ZMYND8 ZNF7 DYRK3 TMEM256 TUBG2 CRY1
PDP1 RIPK2 CBFB ENSG00000258325 DDX56 MIR570 C2CD3 PTAR1 PGLS-DT AL360012.1 KDM1A AC131235.3 PSMB5 ENSG00000238151 ASNSP4 C2CD4D TBC1D3P7 BICRA-AS2 INO80B-WBP1 MCAM NTMT1 CLSTN1 SERTAD1 VPS35 CNOT6L
SLC2A8 DYNLT2 RDH11 PLAG1 RNU6-324P APBB2 MANSC1 RAB29 RNU6-1320P NREPP2 FBXW7 TM9SF1 ALDH4A1 EZH1 AC104564.2 SLC16A7 GMFG TRAPPC2L PDE3A ENSG00000178882 PIM3 ERCC6 SIPA1L1 AC011891.2 SH3GL1
NUP107 ELF3 CLINT1 PROCA1 BMPR2 ENSG00000224311 ZSCAN5A AC007405.3 AC093248.1 MPV17 SLC22A4 MIR1224 COX6CP5 SMIM14-DT STRN3 RUVBL1 ENSG00000273734 KNTC1 ATP5ME HCG15 NDST2 TRAPPC12 AC005703.2 MCRS1 HM13
LOC124904917 CCNF TNIP1 ENSG00000257237 ENSG00000212127 ZNF107 MICOS10-DT NTRK1 YIPF5 METTL9 BOP1 POLR3K AL358472.3 CEP78 C1orf185 AL512625.2 HDAC8 FETUB CBLN3 SMAP2 RANGAP1 PGAM1 LINC00163 ADCY9 ENSG00000231529
MAP7-AS1 TFPI2 RNFT1-DT RETSAT BDP1 PPTC7 UCHL5 ATG12 EPOR ACTN3 PIEZO1 DYNC2I2 SLC67A1 WDR70 PHF21A ENSG00000274817 RPS6KB2 LINC03013 PSMA2P3 NUP50 RNU4-71P IBA57 HOMEZ SWT1 H1-10
AL365436.2 PXN TMEM231 SLC2A7 STK32C GATAD2A DDX19A-DT BCAS3 OTOF CCDC150 MIMS2 PSMD12 DDC-AS1 ROCK2 HPS5 LINC01107 CRYGS ZNF704 ANKRD31 GTPBP4 EXOSC3 FARP1 LIN9 LRP4 CHAC2
CPSF3 METTL21A TMTC3 AC245052.1 ZNF76 CD72 SF3B1 PCGF6 AC140658.2 NLGN2 MPHOSPH9 UNC119 VEPH1 MIR132 DHRS9 STRADA HCG25 HILPDA-AS1 CEP70 TPM4 AL596094.1 EMBP1 TPCN1 PPWD1 CNTD1
XPA KIAA0513 ZNF385A PPP2R1B VDR PTPRA MTHFD2L DHDDS ZNF775 ZNF286A DISP2 RNA5SP488 C6orf89 LYPLA2 ENSG00000226840 CCDC138 COMTD1 FNDC11 RPA3 ENSG00000228004 ENSG00000259984 ELP4 THNSL1 AP001107.3 RBM20
TMEM187 ENSG00000272057 HEATR6 MYD88 SLC4A2 KCTD2 NXPE3 SIRAL2 LINC01234 SMIM20 NACC1 ENSG00000183514 MMP11 FBXO34 SLC7A2-IT1 RAD52 LOC124904546 POU2F3 RAC1 GIT1 ENSG00000260650 NDUFAF1 LSMEM1 SLN ENSG00000225850
SART3 MIR6853 SRXN1 ENSG00000225078 ENO3 CNP MIR4300HG GALNT12 BNC2-AS1 ENTR1 ANP32E PRPF39-DT CBLL1-AS1 ZBTB39 FBXL19-AS1 DDX41 HDAC3 DIP2C ARL16 CSNK1E RGS19 ROCK1 AC011468.5 AP001453.2 LIPT2
LINC01931 HS2ST1 C1QA CDIPTOSP AGTPBP1 IRAK1 AL355297.2 RAB3A AC093424.1 REG4 SNAPC1 CASP7 MYCBP LTBP4 ZNF25 COMMD4 CCDC146 ANKRD36C OSTCP1 DBI POGZ RNA5SP283 RUNX1T1 ENSG00000260087 NEMP1
AC048344.4 MRPS34 CDC42BPA ADAMTS3 ARC CLEC2B COQ7 DDX27 CAMKK1 TGIF1 SLC48A1 LINC02331 AC073626.1 TMEM184B THAP1 LOC124902923 RNU6-821P LOC389199 SPTAN1 DNAJB13 AC005486.1 TRPC2 ENSG00000243766 ENSG00000274874 NSMCE1-DT
ISCA2 LINC01812 GPATCH8 TP53RK POP1 WARS2-AS1 ENSG00000261834 ATF5 DAPK3 PDCD10 CUL4A SIPA1L1-AS1 B3GNT2 TBC1D8 SLC20A2 E2F7 RIMOC1 TRIM24 TLCD5 TOR2A LRRC8C GPX4 UBE3C RPL14 ENSG00000236643
RNF43 CFAP263 INHBA AC113189.3 LINC01547 NGLY1 ENSG00000231881 NR6A1 ENSG00000228624 PDE4D EIF1 AC233992.3 ADAMTS7 NCLN NSDHL AF129075.2 HDHD5 PRSS38 CD27-AS1 CAPN8 KIAA1217 ENSG00000215177 SNCAIP-AS3 PHTF1 ENSG00000259466
ADAMTS1 KITLG RPS5P5 HSPA5-DT BLMH ENSG00000258982 ZNF74 ENSG00000250644 ENSG00000234323 AC106037.3 ENSG00000270252 RNVU1-22 KLRC1 FGF1 BTN3A3 LOC101929269 UBA1 IL12A ATAD2 TOM1 KBTBD7 ENSG00000254120 ENSG00000270748 ENSG00000214111 TFB2M
ENSG00000233396 HAGH LZTS1 ZMIZ1-AS1 ENSG00000272662 ENSG00000260173 FKBP15 TBC1D24 TIAL1 CIAO2A ENSG00000214369 FDPS ENSG00000226756 LINC02366 VN1R38P SPACA6 SIRT7 CYP4A44P CD82 AL359693.1 TINF2 DTNBP1 TOR1AIP1 TATDN3 RHOT1
TM4SF19-AS1 SCAPER PI4K2B RAB34 TXNRD2 LRRC49 VSIG10L LINC02458 FAM222B GLYAT USH1C ZNF416 VPS13C ENSG00000268364 SLC25A27 DBP TOP3A RBM38 FAM86HP TOMM20L IL7R PATL1 CYP4F12 PMEL RN7SL817P
PSAPL1 DAB2 ENSG00000242119 RRBP1 ECHDC1 LPIN2 TRIP6 ENSG00000267751 MIR191 TLE6 MIR5787 ENSG00000248538 OSGIN1 CEP43 SH2D7 ENSG00000216775 SETD5 SAT2 SKIC3 LOC112268136 SPAG1 PLAT PABPC1L ENSG00000205452 SPNS2
HAO2 RBKS RNA5SP44 ZNF266 ELN ZNF524 ISY1 SPANXB1 C19orf48P KRT10-AS1 KIF9 PPAT MAPK6-DT SUCO ENSG00000222895 MGAT1 KMT2A RPRD1B PPIL4 NIPAL3 NFKBIE SETDB2 RRN3P1 RABGGTB MMP7
AC145285.6 TBX15 RNU5A-1 CD34 SHISA5 LINGO3 HNRNPH1 ZBTB20-AS5 ENSG00000280160 INO80 ENSG00000235354 CRKL CBX4 ENSG00000279962 PPP1R17 ENSG00000181135 SNAP47 INTS14 HAUS2 YWHAQ PCNX4-DT SNORA16A ABHD17B TLCD3B SCARA5
SPATS2 FUS TPCN2 IFT172 BCAP31P2 ADGRG1 HCAR2 RNA5SP456 SRP19 BRD8 MIR4500HG TLCD2 PDXP MTHFD1L MAPKAP1 AC010761.1 MAPKAPK5-AS1 GCN1 LCP2 TRMT6 PHKA2 LINC02210 E2F6 CDKN2C EVI2B
AC012360.2 FLNC-AS1 CIB1 PSMD9 ENSG00000220204 EEA1 LOC101928893 AC022509.3 GEMIN2 EDRF1-DT SLAIN2 ENSG00000282988 NAA50P2 PSMA3-AS1 SFXN2 ALG5 MAN2A1 GSTP1 ADAM22 ENSG00000188365 ENSG00000279613 MAP3K13 KIF22 ACTB BICRA
SEC13 PEX3 MMS22L FAM76B DCAF4 MYMK TTC13 TMEM266 CNPY3 EEF1D MRPL36 SNX21 LRR1 PSMB8 ELOB C3orf86P NUDT16 LSM14A ENSG00000225511 SNAPC2 NDRG1 TMED10 EP400P1 KHDRBS3 CRYBB2P1
ARPC3 PICART1 RPS14 APP ENSG00000248693 GLI4 ZNF23 SLC2A1 TSTD2 NKILA AGPAT5 SLC35E4 NT5DC3 CLTC TAF2 IQCN ACSL1 PLEKHA4 MIF ENSG00000188459 YBEY ENSG00000249650 PPP3CA AC211476.2 CFAP119
DCLRE1B AL442067.1 RBM17 KRT16 UTP3 ATG101 SEC24A ASB6 PIK3C3 MLX CELF1 CPA2 RFK CCDC90B TMEM52 TMEM161A SAV1 GRB2 ZSCAN25 SCAND1 LINC03099 ENSG00000253186 LOC645967 PLXNA4 RAI14
MAFK RBX1 NAMPT RNF8 SZRD1 SCAMP1-AS1 RCCD1 LINC01426 TSPAN3 JMJD1C UCP2 SNHG3 ENSG00000198106 AC064805.1 NCK1-DT PIGC IDE RAVER2 CEP55 RALGAPA1 ENSG00000242911 SNORD13 PTMS MT-ND4L TIA1
MRPL17 TREM1 LOC124904544 PRCD LINC02579 LSM10 ENSG00000283485 TBC1D10B E2F4 EPB41 MAPK8 NSUN2 FBXO22 LINC01964 SPHK2 SRRM2-AS1 ZNF263 PXMP4 PTP4A2 ZKSCAN2-DT FABP5P3 TXNDC15 BAG6 ENSG00000263748 RNU4ATAC16P
CACNG2 RRP1 MPG NDUFA8 LDLRAD3 OR9G3P TUBB6 PGBD4 MAP7D1 C1R MRFAP1 ENSG00000265031 NOTUM ARMC1 C7orf25 SPATA2L NEIL2 TUBB8P4 ANKUB1 CWC27 MRPS31 AGO4 AL513320.1 ISY1-RAB43 TMEM185B
ENSG00000260018 RNF34 MINDY1 PA2G4 PTBP1 CCT6A AC026191.1 UEVLD RPS6KB1 ENSG00000236612 CCDC18 PRKAG2 ENSG00000244573 TRMT112 AK7 ENSG00000215154 MIR584 RN7SL37P MPPE1 RBSN FASTKD2 CAPN10 BOLA3 DHX30 AL360268.1
RAB2B TTC7B LOC101928965 ENSG00000236514 ANKRD11-DT FAR2-AS1 IDI1 UTP15 NSG2 BST2 SPATA17 ZCCHC17 ITPRIPL2 WDR45B ENSG00000239899 AC015795.1 HGS MED12L AGO2 BCAP29 ZNF385B MTATP6P10 EEF2K DPH6 DERL3
DHCR24 MIGA2 AL365295.1 GATA6-AS1 DIS3 CDR2 ENSG00000263585 IPPK GDPD4 DCAF6 RMND5A LINC00706 RAB5IF C8orf76 TMEM60 UQCC3 VRK1 ZC2HC1C RBMS2 RPL7 AQP5-AS1 RTL8A COQ6 RGL1 MIEN1
NFKB1 NUP85 RNU6-800P NT5C2 PURB CD46 RNU7-70P PREPL SLC8B1 SRP14-DT ENSG00000272273 EIF2B1 OTULIN AC137590.2 TYW1 RETREG2 ERFE JAZF1 RASA3 ADI1 VSTM2L BASP1 ENSG00000273269 ATG9A STAG3L4
AL592164.1 DIP2A ENSG00000231170 LINC01923 PARD6G ANP32A LINC00937 IMPA1 RPAP2 CYP1B1 ENSG00000275011 MRPS18B AC099786.1 GTF2A1 RAB11B TAMALIN SDHA GFER AP002360.2 ENSG00000234476 S100A14 ENSG00000272647 PNO1 AAK1 GATA3-AS1
SPOPL SMC1B SLC33A2 ANKRA2 PPP4R2 ENSG00000234570 ENSG00000280303 ENSG00000273812 RASGEF1A ATF6-DT LOC101927661 ENSG00000267630 LRATD2 AC090206.1 SLC24A1 LINC00881 GAA SINHCAF ISG20L2 ENSG00000237419 ZNF786 NDUFS3 COQ10B STIP1 BRPF1
EPC2 SQLE OIP5 MRPL30 SNRK AKNAD1 LINC01562 BRICD5 EMG1-1 OR5BQ1P U2SURP GTF2F2 CCNDBP1 MROH6 DNAI4 EHD4 ARV1 PC NDUFAF8 HNRNPA3 APOL1 MYOM1 POLR3H AC080129.1 ZNF333
ENSG00000111850 ZNF487 PSME2 AC112220.2 CLSPN RNF26 COMMD3 ZNF607 SAE1 ENSG00000271620 ENSG00000186301 OR5D3 GPRC5B PGPEP1L PDF RPA2 TANK LRRC46 FBXO9 TTI1 ENSG00000270318 MEF2C PRKAR1A IARS1 MBNL1
CNBD2 YAP1 XPO6 TXNRD3 NUAK2 PDPR2P DNAJA2-DT SETDB1 FLII CENPO SLC52A3 GNG5 ENSG00000267532 ENSG00000253865 SAP18 DLGAP4-AS1 ZSCAN2 ANKS6 NABP2 TMCO6 ENSG00000273432 HSPA4 BLTP3B-DT SMPD4 PHLDA3
NAPG MIR378D2HG TMEM38A ENSG00000278952 SNRNP40 BMS1P1 CORO1C FAHD2A LOC124900430 SPG11 TENT5C-DT ENSG00000251445 KLF5 RPLP0P10 ATP5MG ENSG00000257488 TNS2 AC087623.3 EEF2KMT GGPS1 TRANK1 PTPN13 GSTA3 SLC41A3 PRKAB1
NIT1 PRR5-ARHGAP8 GTF3C4 CARD14 MRPL48 GFI1 CYP20A1 SERINC3 ENSG00000228328 MIR4470 ERV3-1 ZNF519 CAPZA1 S100A2 CCNB1 ZNF667-AS1 CAMP PLK2 CPEB1 GBE1 SYNGR4 RPP14 PCCB ILKAP SUN1
CDKL5 FAHD2B PRDX5 ENSG00000231294 IER5L PAFAH1B1 GPAA1 EGFLAM RAB22A MIR4733 ENSG00000279995 TIPIN ZNF337-AS1 DNASE2 IFT25 ENSG00000251357 AL442128.2 ACSL6 ALOXE3 GOSR2 MOAP1 GARS1 AL445471.2 LINC01339 AC078929.1
NECTIN2 PRM3 CEP85L LOC100288637 ENSG00000265342 C15orf40 CDIN1 RAB43 KMT2D FAM219B STAG1 ZNF687-AS1 LOC124900414 GOLGB1 GDPD5 CHRNA4 CHTF18 BRD3 TNIK ARL5A HDGFL2 TRIM37 ZFPL1 RBM34 CLEC2D
DNTTIP2 ENSG00000228750 ENSG00000272195 ATF7IP SFXN3 RMI2 SAMHD1 CAV2-DT ARFIP1 NAXD FCAMR MGA SMURF1 ARMC5 POLG-DT ENSG00000277511 TMCC1 ENSG00000235083 ENSG00000228288 MGP TCEANC2 SGPP1 PDE8A PARP10 PPEF1
ZNF562 AC233702.5 ENSG00000275945 MMP1 ADGRF1 RELL2 AC005972.1 ARID4B PPP5C NEK6 SNAP23 TCAM1P SENP5 ZNF546 CERK FKTN-AS1 CRELD2 PON2 ACACA KLHL12 ENSG00000280295 SNX1 SEZ6L2 MARCHF6 POP5
AC243829.1 ELMO3 RDH13 ENSG00000274430 CFAP58-DT ENSG00000266304 HOXA11-AS CHD1L SLC41A2 PCNA TMCC3 ORMDL2 LAMB3 FITM2 MTMR11 RNF138 SEC14L2 MT-TG EXT2 PTBP2 ENSG00000233491 GGA1 PIGL IFI44 NDUFA9
NMRK1 ARSG ENSG00000267059 MRPL20 ENSG00000282501 KIF1B RAB1A UBE2G2 AL359878.1 MTIF2 AC009320.1 HOOK2 TUSC3 ZNF837 FYB1 AC114489.1 GTF3C2 LINC02987 CASC9 H1-2 PATZ1 PRRC1 ZCCHC4 ABCA3 NME7
IRAK1BP1 ENSG00000279581 AC008083.3 ZNF213 CDK5RAP3 TFIP11 IFT46 TPMT AC079414.3 TREX1 KRT18 H2BC4 AHDC1 TANC1 MAPK10 OSBP EML4 OTUD6B HNRNPR ARF1 AC090844.2 COX16 SLC35B2 CAMK2G CAPS2
PCOLCE CSNK1A1 AC027237.4 PPP4R4 ZIC3 CACNA2D4 AGL LOC105375826 SKIC2 FAM151B-DT CRPPA-AS1 PIGW PROZ CFAP68 MARCHF10 STAT3 TTC7A ENSG00000273724 AC023509.3 ARVCF TRA2A CDK5R2 SPC24 MIR335 PSMA6
OTUB1 PPIAP68 C16orf95-DT LOC105377134 LOC124900637 NF1 NFE2L1 AC087190.2 ENSG00000234967 CHRNA1 CHMP7 C14orf119 CCDC159 AC134772.1 MIR4429 ENSG00000228043 LCMT2 OSBPL5 LDHD LOC100420534 FGD5-AS1 RPL15 TIAM2 TIRAP RNF138P2
ANXA1 PTPN6 MIR942 ENSG00000227177 KCNJ11 B4GAT1 ENSG00000272081 CELA2A TNFRSF21 ZNF746 ENSG00000233975 GAS1 LOC100996437 CHCHD2 ARGLU1 HLA-V ENSG00000268790 BCL6 AXL JSRP1 ZNF791 ENSG00000270024 LOC101927822 AC005736.2 UGDH
LOC105378482 EIF4G3 AC090617.1 ENSG00000181222 CCDC142 ENSG00000255427 DENND4A ACVR1B GPX8 PCP4 ENSG00000260488 USP35 ETV5 QARS1 UBE2D2 MAP4 MKNK2 AGFG1 SLMAP AL391497.1 STAG3 SERP1 GCAT ARPC5 ZNF621
ENSG00000281010 GLIS1 TEP1 C18orf32 SNX27 RPL27 AP003119.1 ACYP2 PPP6R1 MACROD1 MAD2L1BP C22orf39 ATOSA PRKAR2A-AS1 PPP1R14B UBE3B ESCO2 LINC00626 MCF2L HAT1 ENSG00000267768 ENSG00000255727 AC018558.2 API5 DYNLRB1
MSRB3 RCBTB1 MLEC ISLR2 SERINC2 SAMD4A ENSG00000232212 LOC105372705 MMP12 CACFD1 PDXDC2P GRK2 ZNF639 SLC43A1 MTHFS TK1 CRAT ENSG00000272916 AFAP1 RTP2 ENSG00000267799 TRAV39 PIK3AP1 TOMM40 STAG2
DKKL1 SMURF2 ZNF575 BTN2A1 SEPTIN9 LPCAT1 FAM111B GNPTAB TESK2 UBAC2 INSYN2B ENSG00000223734 PUF60 NKIRAS1 LINC01497 AC009061.1 NAIF1 HLA-DMA RPL32 FRMD5 C22orf46P SYT11 AC025031.4 HECTD4 CHMP1B
SCHIP1 GFM1 AL449266.1 MIR3646 CLTCL1 RSF1 TRMT10C MAP3K12 ALG6 ENSG00000258469 APAF1 CDHR1 TJAP1 MT-CYB RBM43 FAM174B ENSG00000266969 TSPO CDH24 ANKHD1-DT ARPC4-TTLL3 BMPR1B MIAT SCAMP1 OR4A6P
KANSL1 SMC2 YPEL1 CDS2 FBXO5 ENSG00000266913 ENSG00000271200 CALU ENSG00000120341 CENPW SNRPD3 GADD45GIP1 NAPEPLD SLC45A4 FGFR4 ARFGEF2 CKAP5 CARD8-AS1 DPY19L3 JUNB METTL2A SKIDA1 ENSG00000217372 BOLA1 BTG1
GPR162 MCM2 MRPS7 SLC25A42 PDLIM5 CD274 ENO1-AS1 FOXQ1 CALM2 AL606468.1 NSMCE1 GIN1 TYW1B MT1X FOXM1 PDCD6IP LINC01843 PCSK4 MUC13 BIN1 SREBF2 HEATR5A ENSG00000261580 ENSG00000257818 LINC01600
SLC35F2 ATP6V1B1-AS1 TGFB3 CA13 MLLT1 WRAP53 ARHGAP29 SARS1 ZDHHC20 PKN3 ARFGAP3 BBLN MAP2K3 EP300 MAP1LC3B CXorf38 GPC1 SARAF PITPNM3 PKM CREBBP ENSG00000260285 CA2 ENSG00000272663 PARD3
CYRIB ZNF138 SKOR1-AS1 RPL35 MPLKIP RBMS3-AS3 MIR5100 RPSAP54 OR4D6 NPTX1 GPR157 BBX ZC3H11A UBXN8 PREB MECP2 AL645608.8 RBM28 MRPL16 FEM1A ENSG00000238048 CDCA2 MMP28 TAP2 IFT122
TRGV7 YIPF7 SEC61A1 TOB1 DGCR6L ENSG00000250629 ISCU JMJD1C-AS1 DRC3 CLIP4 PIGX NWD1 ZDHHC17 CNOT11 RSPRY1 IMMP2L AL139286.2 ZFYVE16 ENSG00000233246 ENSG00000264930 AC005330.1 SLC19A2 SDHAF1 SHARPIN ENSG00000280916
CBY1 FMC1-LUC7L2 HOXA13 CLCN5 HNRNPCP7 MT-TT RBM4B ZNF174 ZNF800 NUB1 AL392046.1 AC142086.4 CENPS TMEM167A FFAR4 BST1 BACC1 ENSG00000222438 NFKBID ENSG00000260910 LINC01270 TMEM109-DT CCS FUZ EEF1AKMT2
IPO7 AL590705.1 FBXO4 ENTPD3-AS1 LMBR1L IQGAP3 MITD1 ENSG00000140650 INTS9 RHOA AC079305.3 LRCH4 AHSA2P DENND6A NPM1 ENSG00000254054 AC116025.2 ENSG00000215464 LOC101927377 MARCHF2 ENSG00000214559 SDF2L1 CNN2 MID1IP1 ABL1
EDIL3-DT SNX30-DT YBX3 RBBP6 TRGV9 AC068418.1 CCDC82 CDT1 ENSG00000240875 FKBP5 ACAN MT-TK SUOX NDUFA6-DT TGFBI ENSG00000276718 PRSS36 LOC124900268 IER3 TEC CCDC186 ATAD3C SNX3 FGGY MTMR12
TECPR1 AC142472.1 ENSG00000261067 SNORD84 MGLL CDC16 AC092431.1 HNRNPLL CCDC30 MED12 ENSG00000278592 ENSG00000281501 PRC1 PCGF2 ENSG00000231916 CSE1L-DT CDH5 AC011374.1 ZACN ENSG00000259265 ENSG00000248050 EEF1A1 FAF1 RNF222 NUP133
MIR3622B RMND1 VSIR DPH5-DT OR10U1P EPM2AIP1 UPK3A TRIOBP BIRC7 LINC02742 ENSG00000276991 SLC39A11 KHSRP GAS7 PCDHB16 AK2 HLA-E ALDH7A1 ENSG00000267986 SNORD95 EIF2S3 CNGA1 NCOA4 LOC101927769 BMAL1
AP001437.1 TSNAX SLC25A3 WSCD1 NKAPP1 LOC124900212 ORC5 Vault ENSG00000267624 RPL21 HDAC11-AS1 FN1 RANBP3L RN7SKP241 NOTCH2P1 PTGER1 SCN1A IPO9 RMI1 TCN2 SLU7 ENSG00000227264 RPL8 RNF103 IGF2BP3
RABGAP1L ENSG00000234042 AP005120.1 GCA RBBP4P2 SYTL5 CERS5 IFITM2 PSMD5 CHAF1B RNU6-678P RNU4-49P FNBP1 SLC45A2 UBE2E2-DT SPECC1L-ADORA2A OAZ1 PDLIM7 STX16 ARHGEF2-AS1 CCT3 EDN1 ENSG00000188280 AL133346.1 LOC124904048
GLIS2 STXBP1 PITRM1 SMIM14 ANKRD42 HIRA ABHD17C HSPA2-AS1 NDUFA12 ZNF628 INKA1 MS4A6E AC098850.2 CCNB2 ZNF181 NKTR PAK4 TEFM LINGO1 SETX AC068389.2 AC093904.1 PPP1R18 TRIM3 KIZ
VAV3 MT2A PYROXD2 TMSB10 DST ENSG00000273155 GFOD1 B4GAT1-DT ACBD4 TTBK2 PIK3CA PDIK1L DNASE1 LOC101927609 MIR155HG BTN2A3P USP28 GLCE ZNF747 ENSG00000277496 ERF VNN3P GARIN5A ENSG00000234663 FAM76A
ENSG00000274347 NMD3 EIF2D KPNA6 BLOC1S1 PIERCE2 ENSG00000130703 GBA1LP MIR4999 OR8H3 ROCK1P1 LINC02984 PDK2 PI3 TRIB1 ART1 USP13 PYGB ENSG00000279227 EWSR1P2 SPSB3 MC1R TTLL12 NME9 QTMAN
PANK3 ARHGAP32 EMP1 MYO1C ZNF410 LOC100128770 ENSG00000245322 TRPC4AP ENSG00000260680 KDM8 CCDC7 TXNDC5 ARHGEF1 ENSG00000250602 ABLIM1 KIAA1958 ZNHIT6 HBP1 HOXB7 LSM12 RBM18 RCOR1 BLZF1 ZNF212 PRKRA
AGAP1 LRRC71 FOSB PRMT7 PRKCG MIR3163 AP001160.3 ZNF124 MTRF1L MEPCE FYN ATP6AP1 TRIM39 ENSG00000267452 PAIP1 FA2H RNU6-494P ENSG00000253237 BAK1 LRRC20 OSBPL6 TMEM65 SHROOM3 LZIC ARHGAP23P1
KLK2 PSMG3-AS1 GFOD2 PCDHGA1 HYOU1 ADARB1 AC064836.3 POLR3B FBXO27 BMAL2 SCGB1D2 AC007991.3 OTUD7A SLX4IP PRR14 RMP24 HEXA KCNQ2 SLC25A20 HDAC7 PFKL DNHD1 HACL1 ENSG00000280187 AC009127.1
TMEM45A LOC124904890 ENSG00000280320 AC068675.1 TRMT44 MED23 LOC124902280 LAMC3 KARS1 HTR2B TBC1D1 GNPAT ZNF106 FBXO3 DDX11 ST20-MTHFS TPM3 DDX19B IFTAP GPRIN1 ACYP1 GTPBP6 AC006159.2 RPL27A VAMP3
C13orf42 PAPOLG GARIN5B SLC28A2-AS1 AL513211.1 LIN52 PTPRK TMEM14C PALLD ENSG00000235371 NARF TADA2B RNU2-11P AAAS DDX59 SNORD42A CCDC124 ZNF691 CRACD ARL8A PPP6R2 SATB2 UTS2B ENSG00000249494 PLCXD1
SULT1A1 PKD1L2 HNRNPA1 BNIP2 RASA2 ENSG00000224321 FRS3 LRRIQ1 ZNF217 BCR OR5BA1P RPAIN IL34 AC116021.1 ANO10 ENSG00000249828 EMC10 GPR160 ENSG00000228613 XPNPEP1 RBM14 ADGRB2 ZBED5 LOC100996792 TBPL2
ACTBL2 LRRC41 CIZ1 AL451042.1 SLC35B1 PI4KA CELSR1 FOXN2 LINC02410 ANAPC2 TBKBP1 AC074286.1 MIR7157 TCAP ENSG00000271119 AQP7B ZNF669 FBXW2 TMEM59 ENSG00000261332 AL365205.3 PEX11B ENSG00000244301 ENSG00000237308 LCN2
ENSG00000261717 PMPCA LIN54 AC079447.1 AJ009632.2 RRS1-DT HOOK3 PCGF3-AS1 ZMYM2 TEAD1 MYRF MDC1 ERRFI1 R3HCC1 VPS4A LINC02371 TNFSF9 SYPL1P2 LINC02453 TMEM117 DOCK5 ENSG00000239523 SAR1B ENSG00000236107 ASB7
QNG1 CUEDC1 STX18 RNA5SP429 AC099681.2 BRCA1 ENSG00000248925 PCBD2 LDLR RINT1 COG7 RTCB SNORD12C GIPC2 SNX16 ENSG00000250222 TAF6L ADAMTSL5 OTUD6B-AS1 ENSG00000166848 PPP2R3A CCDC28A-AS1 MINDY2-DT PPFIA4 NGRN
MTF2 ZNF596 ENSG00000231822 ENSG00000235586 LINC00589 SGO1 NBEAP4 RNA5SP442 NUDT2 LRBA IL6 SLC2A14 PJA2 ZNF771 LOC101927143 ENSG00000253603 ZNF428 CYP4A11 ENSG00000258590 NADK2-AS1 FBL AL163953.1 ABCA2 GPT2 FZD1
NPR3 AL683887.1 RNU6-409P MISFA SLC38A2 ENSG00000271560 CXCR4 AC084018.2 PIGV VPS29 CNGA3 ATP6AP1-DT MIA2 MALAT1 AL035420.3 ANKRD46 ATF7IP2 ELL LHX1 YWHAZ COPS5 NAP1L4 TXNDC8 ENSG00000235214 TRIM46
CDC20B ENSG00000235964 ARPC4 SRGAP2-AS1 WWTR1 SNORD54 CEP135 MBTPS1 TEAD4 RPL36 LINC02709 PLCH1 NRAS ZC3H8 AL031985.3 ENSG00000283580 ATXN2L DNAJB6 PPM1D ATG2A ENSG00000256237 GCNT1 TNKS2-DT UAP1 AC010761.5
ENSG00000226435 TNS2-AS1 RIBC2 POLR3C ABHD10 PELI2 MORC3 NNT ATP6V1D NDRG2 POP4 ENSG00000277598 SNORA7A FUBP1 AL162591.2 HMMR ACY1 TSEN34 NBDY ZMYM3 COPRS ENSG00000253606 IL15 AC245014.3 C2CD2
DOCK7-DT SRF ENSG00000258677 RNF141 AC087289.2 DIO2 ENSG00000273184 SLC9A9 POLA1 CHD9 EID3 CYP1B1-AS1 TBC1D14 FRG1CP ENSG00000255606 CACYBP TRIM43CP AP3S1 SEC22A TFPI TTLL11-IT1 RALY DPYD NDUFV1-DT NXN
LINC00616 MCUR1 MICU1 PDK3 ENSG00000257137 TGS1 ENSG00000267852 GJB7 FMN1 PAX6 NOL4L AC068205.1 KCNC4-DT TRIM39-RPP21 SEMA5B IPO11 MAP3K9 MCOLN1 ZBTB3 FAM86C1P SRSF5 ITPR2 TMEM37 DYNC1LI2-DT SNRPF
ENSG00000255267 ENSG00000279539 ECHDC2 ENSG00000276418 MYLK ZNF33B MED19 EBF4 SYNC VTRNA1-3 DUS2 IVNS1ABP MTOR PRUNE1 UBL4A ENSG00000233797 LINC00513 NAPRT GGCX LINC01555 LINC01767 EPB41L2 COL5A1 GPR108 RIDA
CSE1L PPM1K TRIM41 STAB1 LURAP1L SH3YL1 EARS2 H2AC20 SNW1 KIAA0232 FAM193A LAPTM4A MT-ATP8 WDR11 ENSG00000260031 NAA80 SOCS4 RNU6-599P AC027644.3 LAMA4 ENSG00000279789 FTH1 APPL1 ZNF475 GDPD3
ZNF224 INHBE ODAM GNAO1-DT ENSG00000245904 NOL7 AK3 HDAC5 ENSG00000261431 TLE2 PMM1 PIGH PRR29-AS1 NAPA STUM ADRA1B KTN1 SMIM12 TRAPPC5 TWF1 AL353743.2 RAMP1 PPP1R35 ENSG00000259687 DNAJC13
AKAP2 BTD CARF TSGA10 NR1H3 TCHP MBLAC1 INSIG1-DT RWDD1 NCKAP5-AS2 CXCL3 C4A B4GALT7 ENSG00000226352 APPBP2 LOC646012 AOX1 CNEP1R1 LUC7L3 ENSG00000264538 ITGB1-DT LONP2 MRPS25 ENSG00000273004 MT-TS1
DHRS7B ENSG00000186369 MIR4515 PFN1 ENSG00000225742 TMED9 ENSG00000278928 GORAB-AS1 AHNAK CARS2 ZNF843 GALK1 ICAM3 AC126696.1 ENSG00000237493 ZSWIM1 IQCH ACTR1A LETM1 ENSG00000231207 RNF32-DT SLC25A39 DNAJC30 UPP1 C20orf96
CC2D1A MTHFR DLX4 BAMBI AP003900.1 AC012313.9 DAPP1 PIMREG RPL21P25 MITF NME5 ZFP36L2 SLC60A2-DT EXOC4 CLUL1 TP53I11 AC005696.1 MTMR9 LAMP1 ENSG00000216519 LOC107986951 B3GNTL1P1 MT-CO3 PRKAG1 SNHG28
GNG3 UNC13B ENSG00000254610 FBRS C10orf90 HAUS6 KPNA1 GOLPH3 SANBR PUM1 NGDN MIR99AHG ZNF430 HK2-DT SNAI1 RER1 MIR4672 GMDS-DT RBIS SLC16A5 H3P3 ENSG00000182621 MT-ND3 ENSG00000251675 KANSL3
RNU6-954P FBXL18 MIR4503 AC004870.2 HOMER2 DTWD2 ENSG00000278050 TMEM214 ACOX3 DICER1 TGFB1I1 AC073530.1 CCDC127 TERC GRAMD4 WRNIP1 OR8V1P ASIC1 ENSG00000233203 AC078909.1 CREB3L2 RASSF3 AC010319.3 AL139420.2 PIK3CB
ENSG00000256943 KAT7 ABALON PTPN1 ENSG00000228485 PRP4K RBM15 H2BC20P PPP3CA-DT S100A3 BICRAL GOSR1 ECE1 PTK2 PGAM1P5 NDUFV1 FSBP MYO1B RIPOR3-AS1 QTGAL SELENOF MTMR10 STARD3NL WDR1 USP34-DT
MIR4466 ZNF814 SGCZ FAAH2 KLF6 SEMA3G NES PLEKHA1 ENSG00000252850 ENSG00000224418 KANSL1-AS1 UBTD1 RNU4-1 AKAP13 C2orf69 CRACDL POLG2 PRR13 LTBP2 RABGAP1L-DT EPS15-AS1 ARHGAP5 LINC02268 BRD9P1 ENSG00000255641
ENSG00000250634 TBC1D8B RPLP2 RNU6-927P Z99943.1 ZGPAT HSDL1 TMEM51-AS1 TSPAN1 GAB2 BMPER SUGT1P1 ENSG00000255159 GJC1 AC009097.4 GATC ENSG00000283533 TRPM7 CDK9 TNS3 ABHD14A UBE2W CXXC5 LRRC1 ATP6V0E2-AS1
ENSG00000250115 HDGF CRTC3-AS1 TRAJ11 ENSG00000272869 RNU5E-3P TMEM100 SLC28A3 ELOF1 CAP1 WIPI2 RICTOR PCOLCE2 ENSG00000228265 AC026471.1 LRIG2 U2AF2 MICOS10 PYCR3 PARP3 RTN3 PSME4 CCDC32 EED LINC01503
ENSG00000234678 TIGD1 LGALS8 AL353622.2 ENSG00000258957 LOC105370103 MCM9 HMGCR BAG2 LOC105371240 ZNF473 ENSG00000237747 FMNL3 ENSG00000223899 RANBP1 AL021368.3 RDH10 PDE1A AC090791.1 DOK1 ZNF281 LUC7L2 FAN1 BAIAP2L1 FRG1-DT
USP36 LIN7B CACNA1A NR2F6 L2HGDH SAMD12 KLF4 TRIB3 SBNO2 RPP40 UBE4B CHRNE MIR4733HG MFAP1 SLFN12 HMGCS2 DIDO1 BX284668.6 USP48 MEF2D RRM2 AURKAIP1 CDC42EP4 MTA2 WAS
USP2-AS1 FAM228B BRIX1 DGAT2 RN7SL346P MLKL LINC00473 SIAH2 CLTA ZNF213-AS1 POLR2I AC115618.2 CNPPD1 CLN8 VTRNA1-1 OLA1 DOHH H2AZ2-DT EXOC3 ARHGEF37 ABHD4 GCHFR RNU6-188P RASD1 LOC101927687
RRAGC-DT HNRNPA2B1 EEIG2 PSMD6 MED28-DT ING3 TSPEAR ZNF692-DT MLIP-IT1 LOC124900275 MT-TP UBL5 DDX21 ENSG00000233275 AC022007.1 PLEKHB2 RERGL RNVU1-4 ENSG00000228274 MED26 AKR1B1 GATAD1 SMC3 DHX9 LINC02256
ENSG00000224358 HGH1 CATSPERG SOCS5 USP20 ATP6V0A2 SEMA4C AC116351.2 AC074050.3 AC015911.2 XPO7 JAK1 MIRLET7I RNASEH2C RYK ANGPTL4 MED22 RNU6-999P PPIAP17 MTARC1 ADIPOR1 UBE3A AUH PLXND1 BICDL1
PNMA1 UPP2 PKP4 LINC02547 ENSG00000270868 CDV3 ENSG00000257599 RN7SKP193 CDC42SE2 LRPPRC ENSG00000279035 MRPS16 OCIAD1 LOC105375753 MTX1LP ENSG00000223485 USP22 CCN1 IZUMO1 NRP1 LOC107986777 MRPL58 PSMC3 RNU6ATAC11P RNU6-2
DYRK4 SPCS1 BIRC5 MYH9 CAV2 SNAPC5 GSR RWDD3 SMIM10L2B ATL2 CDK11B CCDC6 AC099811.4 ENSG00000249141 FOXO3 INTS8 ENSG00000273270 LINC00592 ATAD1 PDE6G CHCT1 MRC2 ENSG00000244619 ELF1 INTS5
OTUD3 LYRM2 ENSG00000280987 LINC01864 ATOH8 IBA57-DT INO80D EIF4B GABPB2 SPARCL1 COIL CENPI FOXP1 PAM HAUS4 GALNT18 ZNF146 GMDS AC007601.2 TMEM62 SLC30A5 FNTA MUC4 RAD51AP1 DMPK
ZC3H12A ENSG00000268186 CFAP418-AS1 AKAP8 UBXN1 GLUD1P2 NAP1L1 DUX4L47 ENSG00000224647 HOMER3 SLC12A7 AC093620.1 ATAD5 ACER2 VPS37B TIGD6 CRBN ABCD3 WNT1 DDX51 SIX1 UCK1 CHEK2P5 NCK1 YJU2
ZFAND1 TMEM179B ENSG00000228175 RNU6-450P F2RL2 PRMT3 STK17A C11orf68 KANTR RNF182 MMP10 DHRS13 DENND4B TBC1D3P5 TAF1D AP3D1 OSBPL9 ENSG00000225336 ENSG00000258658 MEX3B DGKE ARHGEF11 PTRHD1 CARM1 ZNF511-PRAP1
ENSG00000188002 ENSG00000236021 LINC00662 MROH7-TTC4 MIR3649 TWSG1-DT ZXDC PSMD8 LOC105373418 LINC00886 TSPAN19 TMEM14B-DT TMEM18 ENSG00000279137 LSM14B PLEKHH2 CLYBL ENSG00000213262 ZBTB20-AS4 PHIP ACVR1 AL121672.1 TRPC1 MAD1L1 REEP6
CAMSAP3 ARL14 MXD4 EIF3K STK4 ZNF70 FYRD1 FBXL12 LINC02912 AL139246.4 CHRNA6 SLC35H1 PKDCC NARS2 RGS6 DNAH7 SAMD8 C1orf159 SLC44A3-AS1 METTL5 NSMCE2 DDR2 RHOF TAS2R2 ZDHHC13
